Gene list: Proteomic analysis of MCF7 and T47D cells treated for 7 days with 1uM Palbociclib. DEG genes >1 or <-1 change >0.01q value
Species: Homo sapiens
Database: Enrichr library Enrichr Users Contributed Lists 2020
Set type: gene lists contributed by users
Resource: https://maayanlab.cloud/Enrichr

Genes (306):
ABAT, ABCD1, ACAA1, ACAD8, ACOX1, ACP6, ADGRG6, AEBP2, AGA, AGPS, AKAP5, AKR1B10, AKR1B15, AKR1C1, AKR1C2, AKR1C3, AKR1C4, ANLN, ANP32E, ANXA3, APOL1, APOL2, ARHGDIB, ARMCX1, ARMCX2,
ARSA, AS3MT, ASAH1, ASF1B, ATAD2, ATP2A3, ATP6V0A4, ATP6V1B1, AURKA, AURKB, AZI2, BAG2, BARD1, BCAS1, BCL2, BIRC5, BMP7, BUB1, CA8, CAPN5, CAPN9, CASP4, CASP5, CAVIN1, CCNA2,
CCNB1, CCNB2, CCNE2, CDC20, CDC45, CDCA2, CDCA3, CDCA5, CDCA8, CENPF, CENPH, CENPI, CENPP, CENPQ, CENPU, CENPV, CHAF1A, CHAF1B, CHN1, CKAP2, CLIC6, CLSPN, CPE, CPQ, CROT,
CTDSPL2, CTNNAL1, CTSL, CTSV, DCDC2, DDX39A, DHPS, DHX58, DNA2, DNAJC12, DNMT1, DNMT3B, DOK1, DTL, ECT2, EFEMP1, ENO2, ENPP4, ESPL1, ETFRF1, ETNK1, EXO1, FAM47A, FAM47B, FAM47C,
FAM47DP, FANCA, FANCD2, FANCI, FGD3, FLVCR2, GAA, GALC, GALNS, GFRA1, GGACT, GLA, GLRX, GPRC5A, GRN, GSN, GTSE1, H1-10, H1-2, H1-3, H1-4, H1-5, H1-6, H2AC21, H3C13,
H3C14, H3C15, HAT1, HDAC4, HELLS, HIRIP3, HMGB2, HMMR, IDUA, IL18, IMPA2, INCENP, ISG20, ITGA5, IVL, KBTBD7, KIF11, KIF20A, KIF20B, KIF22, KIF23, KIF2C, KIF4A, KIF4B, KIFC1,
KMT5C, KNL1, KPNA2, KRT15, KRT19, LASP1, LBR, LGALS3BP, LIG1, LMO4, LRRC14, LYRM9, MAN2B1, MAP3K6, MAZ, MCM8, MGLL, MIS18BP1, MKI67, MMAA, MND1, MSI1, MTRES1, MVP, NCAM2,
NCAPD2, NCAPD3, NCAPG, NCAPG2, NCAPH, NCAPH2, NDC80, NDN, NDRG1, NHLRC3, NOVA2, NSD2, NUF2, NUSAP1, OIP5, OSBPL6, OTULINL, PACSIN3, PAX9, PBK, PCLAF, PCNA, PDGFB, PEG10, PEX11A,
PGM2L1, PHF19, PHGDH, PIEZO1, PIK3IP1, PLA2G15, PLA2G4F, PLK1, PM20D2, POF1B, POLA1, POLA2, POLE, PPRC1, PRC1, PRIM1, PRIM2, PRR11, PRR15, PSIP1, PSPH, PTBP2, PTK2B, PTTG1, PTTG2,
PTTG3P, QSOX1, RAB11FIP5, RAB27B, RAB37, RACGAP1, RAD18, RAD54B, RBL1, RIF1, RLF, RNASET2, RNF168, RNF227, RRM1, RRM2, S100A6, SAC3D1, SACK1D, SALL2, SCIN, SCUBE2, SERPINA1, SERPINA3, SERPINI1,
SFN, SFXN3, SGO2, SGSH, SGSM2, SHCBP1, SIAE, SKA1, SKA3, SKP2, SLBP, SLC12A6, SLC16A3, SLC25A16, SLC35F6, SMC4, SPAG5, SPC24, SPC25, SPRR3, ST3GAL1, STMN1, STX3, SULT1A1, SULT1A2,
SULT1A3, SULT1A4, SUV39H1, SYNE2, TACC3, TFAP2A, TFAP4, TFF1, TIMELESS, TK1, TMEM106C, TMEM63A, TMT1A, TOP2A, TPX2, TROAP, TTLL5, TYMS, UBE2C, UBE2S, UBE2T, UHRF1, USP1, VTCN1, WDR62,
WDR76, WEE1, WFS1, ZCCHC3, ZNF410, ZWINT
